Transcription factor: ERT1 (Ert1p)
Species: Saccharomyces cerevisiae
Database: TFLink, small-scale evidence

Targets (2):
- PCK1 (phosphoenolpyruvate carboxykinase PCK1): electrophoretic mobility shift assay [Yeastract]; PMID 25123508, 24170807
- PDC1 (indolepyruvate decarboxylase 1): electrophoretic mobility shift assay [Yeastract]; PMID 25123508, 24170807
